# snoRNA binding

Organism: Sus scrofa
Source: Gene Ontology annotations
Aspect: molecular function
Evidence codes: IBA biological aspect of ancestor; IEA electronic annotation

Binding to a small nucleolar RNA.

Genes annotated directly (4):
- NOP56 (NOP56 ribonucleoprotein): enables, IEA; IBA
- NUDT16 (nudix hydrolase 16): enables, IBA; IEA
- NUFIP1 (nuclear FMR1 interacting protein 1): contributes to, IEA
- SDE2 (SDE2 telomere maintenance homolog): enables, IBA; IEA

Genes annotated directly: enables, IEA (5):
- DDX21 (DExD-box helicase 21)
- NOP58 (NOP58 ribonucleoprotein)
- NOP10 (NOP10 ribonucleoprotein)
- NUDT7 (nudix hydrolase 7)
- UTP6 (UTP6 small subunit processome component)

Genes annotated directly: enables, IBA (5):
- BYSL (bystin like)
- HEATR1 (HEAT repeat containing 1)
- IMP3 (IMP U3 small nucleolar ribonucleoprotein 3)
- IMP4 (IMP U3 small nucleolar ribonucleoprotein 4)
- WDR3 (WD repeat domain 3)

Further genes annotated to more specific terms (14):
- NHP2 (NHP2 ribonucleoprotein)
- DKC1 (dyskerin pseudouridine synthase 1)
- DHX37 (DEAH-box helicase 37)
- ISG20 (interferon stimulated exonuclease gene 20)
- RRP9 (ribosomal RNA processing 9, U3 small nucleolar RNA binding protein)
- SNU13 (small nuclear ribonucleoprotein 13)
- PDCD11 (programmed cell death 11)
- TBL3 (transducin beta like 3)
- XRCC5 (X-ray repair cross complementing 5)
- A0A287AJR4
- A0A287B0N5
- UTP25 (UTP25 small subunit processome component)
- PRKDC (protein kinase, DNA-activated, catalytic subunit)
- GAR1 (GAR1 ribonucleoprotein)

Identifier: GO:0030515
Parent terms: is a RNA binding
Child terms with annotated genes: U3 snoRNA binding (9); box C/D sno(s)RNA binding (2); box H/ACA snoRNA binding (5)
